Organism: Homo sapiens
Source: DisGeNET, all sources
Class: Finding

Score 0.1 to 0.3 (74):
- JAG1 (jagged canonical Notch ligand 1)
- SLC25A4 (solute carrier family 25 member 4)
- CALR (calreticulin)
- CASQ1 (calsequestrin 1)
- CHAT (choline O-acetyltransferase)
- CHRNA1 (cholinergic receptor nicotinic alpha 1 subunit)
- CHRNB1 (cholinergic receptor nicotinic beta 1 subunit)
- CHRND (cholinergic receptor nicotinic delta subunit)
- CHRNE (cholinergic receptor nicotinic epsilon subunit)
- COL13A1 (collagen type XIII alpha 1 chain)
- DCC (DCC netrin 1 receptor)
- DNM2 (dynamin 2)
- DPAGT1 (dolichyl-phosphate N-acetylglucosaminephosphotransferase 1)
- TYMP (thymidine phosphorylase)
- ENG (endoglin)
- GFPT1 (glutamine--fructose-6-phosphate transaminase 1)
- GNAQ (G protein subunit alpha q)
- JAK2 (Janus kinase 2)
- LAMB2 (laminin subunit beta 2)
- LRP4 (LDL receptor related protein 4)
- MEN1 (menin 1)
- MPL (MPL proto-oncogene, thrombopoietin receptor)
- MUSK (muscle associated receptor tyrosine kinase)
- MYO9A (myosin IXA)
- POLG (DNA polymerase gamma, catalytic subunit)
- PRKAR1A (protein kinase cAMP-dependent type I regulatory subunit alpha)
- RAD51 (RAD51 recombinase)
- RAPSN (receptor associated protein of the synapse)
- RYR1 (ryanodine receptor 1)
- SCN4A (sodium voltage-gated channel alpha subunit 4)
- SDHA (succinate dehydrogenase complex flavoprotein subunit A)
- SDHB (succinate dehydrogenase complex iron sulfur subunit B)
- SDHD (succinate dehydrogenase complex subunit D)
- SLC18A3 (solute carrier family 18 member A3)
- SLC25A1 (solute carrier family 25 member 1)
- SNAP25 (synaptosome associated protein 25)
- STIM1 (stromal interaction molecule 1)
- SURF1 (SURF1 cytochrome c oxidase assembly factor)
- VAMP1 (vesicle associated membrane protein 1)
- TGFB1 (transforming growth factor beta 1)
- TPM2 (tropomyosin 2)
- TPM3 (tropomyosin 3)
- USP7 (ubiquitin specific peptidase 7)
- COLQ (collagen like tail subunit of asymmetric acetylcholinesterase)
- AIP (AHR interacting HSP90 co-chaperone)
- NTN1 (netrin 1)
- BAG3 (BAG cochaperone 3)
- DNAL4 (dynein axonemal light chain 4)
- POMT1 (protein O-mannosyltransferase 1)
- POLG2 (DNA polymerase gamma 2, accessory subunit)
- MORC2 (MORC family CW-type zinc finger 2)
- GMPPB (GDP-mannose pyrophosphorylase B)
- RRM2B (ribonucleotide reductase regulatory TP53 inducible subunit M2B)
- TDP2 (tyrosyl-DNA phosphodiesterase 2)
- MAP3K20 (mitogen-activated protein kinase kinase kinase 20)
- TET2 (tet methylcytosine dioxygenase 2)
- FKBP14 (FKBP prolyl isomerase 14)
- AGK (acylglycerol kinase)
- TMEM126B (transmembrane protein 126B)
- TWNK (twinkle mtDNA helicase)
- PNPLA2 (patatin like domain 2, triacylglycerol lipase)
- SLC5A7 (solute carrier family 5 member 7)
- CDH23 (cadherin related 23)
- MTMR14 (myotubularin related protein 14)
- PYROXD1 (pyridine nucleotide-disulphide oxidoreductase domain 1)
- MYPN (myopalladin)
- ALG2 (ALG2 alpha-1,3/1,6-mannosyltransferase)
- MGME1 (mitochondrial genome maintenance exonuclease 1)
- SYT2 (synaptotagmin 2)
- ALG14 (ALG14 UDP-N-acetylglucosaminyltransferase subunit)
- AK9 (adenylate kinase 9)
- DOK7 (docking protein 7)
- AGRN (agrin)
- SDHAF1 (succinate dehydrogenase complex assembly factor 1)

Disease: Easy fatigability
UMLS: C1837098
